# positive regulation of cell-matrix adhesion

Organism: Drosophila melanogaster
Source: Gene Ontology annotations
Aspect: biological process
Evidence codes: IMP mutant phenotype

Any process that activates or increases the rate or extent of cell adhesion to an extracellular matrix.

Genes annotated directly (2):
- Rac1 (Rac1): involved in, IMP PMID:25764303
- Ret (Ret oncogene): involved in, IMP PMID:25764303

Identifier: GO:0001954
Synonyms: up regulation of cell-matrix adhesion; up-regulation of cell-matrix adhesion; upregulation of cell-matrix adhesion
Parent terms: is a regulation of cell-matrix adhesion; is a positive regulation of cell-substrate adhesion
Regulates: positively regulates cell-matrix adhesion
